10521349-Figure3
Homo sapiens, Harmonizome dataset GeneSigDB Published Gene Signatures

Study: PMID:10521349
Link: http://genesigdb.org/genesigdb/signaturedetail.jsp?signatureId=10521349-Figure3
Set type: PubMedID
Association: gene-PubMedID associations by PubMedID of publication reporting gene signature
Measurement: association by data aggregation

Genes (48):
ADA, MYB, LTC4S, RBBP4, ZNF22, MCL1, CFD, SQSTM1, TCF3, CYFIP2, CAT, NUP88, ATP6V0C, GTF2E2, HOXA9, NFKBIA, DHPS, CXCL8, IL7R, CBX1, TOP2B, ACADM, DYNLL1, STMN1, PSMA6,
STOM, CCND3, SRP9, PPIF, SRGN, MYL6B, MCM3, LGALS3, LYZ, AZU1, SMARCA4, LEPR, CTSD, FAH, CD79A, LYN, IRF2, CST3, ITGAX, ATP2A3, CD33, ZYX, CFP
